# glutathione transmembrane transporter activity (GO:0034634)

Organism: Homo sapiens
Source: miEAA, GO Annotations indirect mature

microRNAs (110):
hsa-let-7a-3p, hsa-let-7b-3p, hsa-let-7b-5p, hsa-let-7f-1-3p, hsa-miR-1-3p, hsa-miR-105-5p, hsa-miR-1199-3p, hsa-miR-1224-3p, hsa-miR-1226-5p, hsa-miR-1229-3p, hsa-miR-125b-5p, hsa-miR-1273h-3p, hsa-miR-1277-5p, hsa-miR-129-5p, hsa-miR-1291, hsa-miR-1298-5p, hsa-miR-1304-5p, hsa-miR-130a-3p, hsa-miR-1323, hsa-miR-134-5p, hsa-miR-1343-5p, hsa-miR-145-5p, hsa-miR-155-5p, hsa-miR-16-5p, hsa-miR-1825,
hsa-miR-185-3p, hsa-miR-185-5p, hsa-miR-186-5p, hsa-miR-188-5p, hsa-miR-1914-3p, hsa-miR-199a-5p, hsa-miR-199b-5p, hsa-miR-200a-3p, hsa-miR-206, hsa-miR-20a-5p, hsa-miR-218-5p, hsa-miR-221-3p, hsa-miR-222-3p, hsa-miR-224-5p, hsa-miR-23a-3p, hsa-miR-23a-5p, hsa-miR-23b-3p, hsa-miR-2467-3p, hsa-miR-300, hsa-miR-3150a-3p, hsa-miR-3166, hsa-miR-3175, hsa-miR-3180-5p, hsa-miR-3184-5p, hsa-miR-324-5p,
hsa-miR-339-5p, hsa-miR-342-3p, hsa-miR-345-5p, hsa-miR-361-3p, hsa-miR-3622a-3p, hsa-miR-3622b-3p, hsa-miR-381-3p, hsa-miR-3924, hsa-miR-423-5p, hsa-miR-4254, hsa-miR-4266, hsa-miR-4306, hsa-miR-4308, hsa-miR-4323, hsa-miR-4644, hsa-miR-4666a-3p, hsa-miR-4675, hsa-miR-4741, hsa-miR-4758-3p, hsa-miR-4771, hsa-miR-491-5p, hsa-miR-499b-5p, hsa-miR-5194, hsa-miR-5195-3p, hsa-miR-520d-5p,
hsa-miR-524-5p, hsa-miR-548o-3p, hsa-miR-5582-3p, hsa-miR-595, hsa-miR-610, hsa-miR-615-3p, hsa-miR-634, hsa-miR-636, hsa-miR-648, hsa-miR-651-5p, hsa-miR-6510-5p, hsa-miR-6731-5p, hsa-miR-6734-5p, hsa-miR-6738-5p, hsa-miR-6763-5p, hsa-miR-6805-5p, hsa-miR-6820-5p, hsa-miR-6825-5p, hsa-miR-6834-5p, hsa-miR-6846-5p, hsa-miR-6848-5p, hsa-miR-6888-5p, hsa-miR-7-1-3p, hsa-miR-7-2-3p, hsa-miR-7-5p,
hsa-miR-766-3p, hsa-miR-7853-5p, hsa-miR-8064, hsa-miR-8085, hsa-miR-873-3p, hsa-miR-9-5p, hsa-miR-935, hsa-miR-939-5p, hsa-miR-98-3p, hsa-miR-98-5p
